Hypotonic seizures
Homo sapiens, Enrichr library DisGeNET

Set type: genes associated with a disease
Resource: https://www.disgenet.org

Genes (15):
GABRA1 SCN1B MAPK10 GABRG2 GOSR2 DNM1 SCN1A ADGRV1 CHD2 PRICKLE1 STX1B SCN9A PCDH19 GABRB3 SLC6A1
